Organism: Bos taurus
Source: Gene Ontology annotations
Aspect: biological process
Evidence codes: IEA electronic annotation; ISS sequence or structural similarity

Genes annotated directly (3):
- WNT5A (Wnt family member 5A): involved in, IEA
- TGM2 (transglutaminase 2): involved in, ISS
- SRC (SRC proto-oncogene, non-receptor tyrosine kinase): involved in, IEA

Further genes annotated to more specific terms (42):
ABRA ADGRG1 APOA1 ARHGEF10 ARHGEF15 ARHGEF3 COL3A1 CRK CRKL DAG1 DOK7 EPO ERBB2 F11R F2R F2RL1 FGF10 FNTA FXR1 GPR4 GPR55 IGF1 INS ITSN2 LAMA1
LPAR1 LRP4 MAPRE2 MMD2 MUSK NOTCH1 NOTCH2 NTRK1 PICALM PIK3CB PIK3CG PLXNB1 RASGRF1 RASGRP1 SEMA4D SHOC2 WHR1

GO term: positive regulation of small GTPase mediated signal transduction
Any process that activates or increases the frequency, rate or extent of small GTPase mediated signal transduction.
Identifier: GO:0051057
Synonyms: positive regulation of small GTPase-mediated signal transduction; up regulation of small GTPase mediated signal transduction; up-regulation of small GTPase mediated signal transduction; upregulation of small GTPase mediated signal transduction
Parent terms: is a regulation of small GTPase mediated signal transduction; is a positive regulation of intracellular signal transduction
Regulates: positively regulates small GTPase-mediated signal transduction
Child terms with annotated genes: positive regulation of ARF protein signal transduction (1); positive regulation of Rac protein signal transduction (13); positive regulation of Rho protein signal transduction (19); positive regulation of Ras protein signal transduction (11)
